# vesiculobullous skin disease

Organism: Xenopus tropicalis
Source: Alliance of Genome Resources disease annotations
Evidence codes: IEA electronic annotation

A bullous skin disease that is characterized by fluid filled blisters.

Associated genes (3):
- anxa1.3 (annexin A1 gene 3): marker via orthology, IEA based on ANXA1 (Hsa)
- fermt1 (FERM domain containing kindlin 1): implicated via orthology, IEA based on FERMT1 (Hsa)
- anxa1 (annexin A1 gene 1): marker via orthology, IEA based on ANXA1 (Hsa)

Further genes annotated to more specific terms (63):
mhc1-uba7.5, plec, mhc1-uba13.2, mhc1-uba7.6, eln1, col17a1, itgb4, mhc1-uba16.3, mhc1-uba4, mhc1-uba13.4, col7a1, mhc2-dab, mhc1-uba7.4, lamb3, lta, clu, mhc1-uba5, mhc1-uba13.5, vegfb, fermt2, krt17, lama3, mhc1-uba7.3, gstm1, odc1,
cd40lg, itga3, lamc2, azgp1 (provisional), mmp1, mr1l, krt78.9, mhc1-uba2, mhc1-uba13, fermt3, mhc1-uba1.2, nfkbiz, mhc1-uba16.4, mhc1-uba14, LOC100490728, mhc1-uba15, itga6, mhc1-uba16, klhl24, vegfa, exph5, tnf, cd40, mhc1-uba12, mhc1-uda,
mhc1-uba2.2, mhc1-uaa, mhc1-uba6, LOC101734387, mmp9.2, grip1, krt61, mhc1-uba16.2, dst, cd151, mhc1-uba13.3, mhc1-uca, mhc1-uba7.2

Identifier: DOID:2731
Synonyms: Vesicular Skin Disease; Vesicular Skin Diseases; Vesiculobullous Dermatoses; vesiculobullous skin diseases
Parent terms: is a bullous skin disease
Child terms with annotated genes: erythema multiforme (39); atrichia with papular lesions (1); epidermolysis bullosa (22); dermatitis herpetiformis (5); Blister (3)
